Mild cognitive disorder
Homo sapiens, Enrichr library DisGeNET

Set type: genes associated with a disease
Resource: https://www.disgenet.org

Genes (149):
APP, INPP5B, TTR, GABPA, WWC1, MMEL1, MAPT, TNF, TSHZ1, ADM, CHRNA7, WDHD1, PRNP, KRT14, DBH, CDR1, MTG1, HFE, CCL2, PLK2, UBR5, MMUT, EBPL, MFN2, SYNJ1,
KIF6, CD33, GDF15, CHRNA4, BCHE, BP10, CASP1, RELN, CRP, EPHA1, APOC1, KDM2B, TGFB2, NTSR1, TOMM40, HMOX2, RAB7A, P3H3, TSPO, ACE, IL1B, DNAJC5, COG5, GFAP, CLU,
MIR132, LAMC2, IGF1, CLOCK, GAL, CTSB, SOD1, CAMK2A, WASF2, RYR2, AGPS, TREM2, PSEN2, SORL1, SIRT1, NFATC2, NME8, NTF3, MS4A6A, GDNF, NFE2L2, DDR1, DMD, APOC2, RUNX1T1,
ELK3, BLVRA, MCIDAS, PSEN1, NOS3, HSP90B2P, ABCA1, CHAT, MSE, SIT1, SLC30A1, ESR1, IGFBP3, UBQLN1, HIF1A, CRYGD, ABCA7, BDNF, SLC6A3, INTS11, HHAT, BCL2, IGFALS, ESR2, BACE1,
NFATC4, PIN1, SMUG1, MME, CYP46A1, IL1RAP, NGF, CSF2, CP, NEFL, PON1, RAB5A, HTR2A, ADORA2A, MTHFR, APOE, NDUFS3, GRN, VEGFA, PICALM, COMT, CST3, MIR206, THY1, WASF1,
HMOX1, RAB7B, RYR3, SYNJ2, GSK3B, RMC1, PPY, EEF1A2, MIR134, LCN2, SERPINE1, SYNE1, KL, ANXA5, PRSS3, DNMT3A, CD36, NANP, C9orf72, TP53, ALOX15, LRRK2, MSD, CASP3
